regulation of lipid metabolic process (GO:0019216)
Homo sapiens, miEAA, GO Annotations indirect mature

microRNAs (558):
hsa-miR-423-3p, hsa-miR-4505, hsa-miR-3185, hsa-miR-548g-3p, hsa-miR-6858-3p, hsa-miR-6878-3p, hsa-miR-219b-3p, hsa-miR-4458, hsa-miR-5002-5p, hsa-miR-6848-3p, hsa-miR-6890-5p, hsa-miR-939-3p, hsa-miR-1273h-5p, hsa-miR-219a-2-3p, hsa-miR-130b-3p, hsa-miR-7158-3p, hsa-miR-3921, hsa-miR-7157-5p, hsa-miR-3194-5p, hsa-miR-4484, hsa-miR-30b-5p, hsa-miR-136-5p, hsa-miR-10b-5p, hsa-miR-183-3p, hsa-miR-148b-3p,
hsa-miR-377-3p, hsa-miR-4783-3p, hsa-miR-4755-3p, hsa-miR-338-3p, hsa-miR-432-5p, hsa-miR-6870-5p, hsa-let-7c-5p, hsa-miR-650, hsa-miR-1915-3p, hsa-miR-3927-3p, hsa-miR-6827-5p, hsa-miR-92a-2-5p, hsa-miR-4632-5p, hsa-miR-6875-5p, hsa-miR-3120-3p, hsa-miR-331-3p, hsa-miR-301b-5p, hsa-miR-24-3p, hsa-miR-542-3p, hsa-miR-302c-3p, hsa-miR-4747-5p, hsa-miR-7515, hsa-miR-6719-3p, hsa-miR-6790-3p, hsa-let-7a-5p,
hsa-miR-1207-3p, hsa-miR-7113-5p, hsa-miR-1224-3p, hsa-miR-6732-3p, hsa-miR-6785-5p, hsa-miR-515-5p, hsa-miR-6747-3p, hsa-miR-4276, hsa-miR-200b-3p, hsa-miR-335-3p, hsa-miR-548az-5p, hsa-miR-6867-5p, hsa-miR-8059, hsa-miR-766-3p, hsa-miR-4635, hsa-miR-765, hsa-miR-455-3p, hsa-miR-5191, hsa-miR-5681a, hsa-miR-6134, hsa-miR-4695-5p, hsa-miR-525-5p, hsa-miR-4723-5p, hsa-miR-659-3p, hsa-miR-4722-3p,
hsa-miR-339-5p, hsa-miR-6727-3p, hsa-miR-4709-3p, hsa-miR-6864-5p, hsa-miR-3612, hsa-miR-4472, hsa-miR-6769b-3p, hsa-miR-302d-3p, hsa-miR-1296-5p, hsa-miR-6726-3p, hsa-miR-939-5p, hsa-miR-3913-3p, hsa-miR-4525, hsa-miR-4261, hsa-miR-4802-3p, hsa-miR-7-5p, hsa-miR-6500-3p, hsa-miR-613, hsa-miR-550b-2-5p, hsa-miR-6794-5p, hsa-miR-6716-5p, hsa-miR-6722-3p, hsa-miR-4647, hsa-miR-4728-5p, hsa-miR-382-5p,
hsa-miR-200c-3p, hsa-miR-6797-5p, hsa-miR-4330, hsa-miR-4789-5p, hsa-miR-767-5p, hsa-miR-5197-3p, hsa-miR-7851-3p, hsa-miR-4478, hsa-miR-6750-5p, hsa-miR-3173-3p, hsa-miR-20b-5p, hsa-miR-193b-3p, hsa-miR-581, hsa-miR-1257, hsa-miR-676-3p, hsa-miR-149-3p, hsa-miR-2114-3p, hsa-miR-875-3p, hsa-miR-145-5p, hsa-miR-2467-5p, hsa-miR-3665, hsa-miR-4680-3p, hsa-miR-342-5p, hsa-miR-3129-5p, hsa-miR-1233-5p,
hsa-miR-6511b-5p, hsa-miR-4725-3p, hsa-miR-648, hsa-miR-4676-5p, hsa-miR-6819-5p, hsa-miR-744-5p, hsa-miR-513a-5p, hsa-miR-199b-5p, hsa-miR-23b-3p, hsa-miR-138-2-3p, hsa-miR-6798-5p, hsa-miR-2277-3p, hsa-miR-511-3p, hsa-miR-424-5p, hsa-miR-26b-3p, hsa-let-7b-5p, hsa-miR-199b-3p, hsa-miR-192-5p, hsa-miR-128-3p, hsa-miR-6831-5p, hsa-miR-5589-3p, hsa-miR-9-5p, hsa-miR-4426, hsa-miR-6876-5p, hsa-miR-15a-5p,
hsa-miR-143-3p, hsa-miR-27a-5p, hsa-miR-6811-3p, hsa-let-7f-5p, hsa-miR-8085, hsa-miR-135a-5p, hsa-miR-6873-5p, hsa-miR-6754-3p, hsa-miR-30a-3p, hsa-miR-519c-3p, hsa-miR-7107-5p, hsa-miR-1197, hsa-miR-302a-3p, hsa-miR-191-5p, hsa-miR-4500, hsa-miR-4279, hsa-miR-30c-5p, hsa-miR-1179, hsa-miR-5196-3p, hsa-miR-6783-3p, hsa-miR-181b-2-3p, hsa-miR-210-3p, hsa-miR-19b-3p, hsa-miR-4726-3p, hsa-miR-6783-5p,
hsa-miR-4496, hsa-miR-373-3p, hsa-miR-1275, hsa-miR-9500, hsa-miR-5571-5p, hsa-miR-6768-3p, hsa-miR-1294, hsa-miR-4717-3p, hsa-miR-520a-5p, hsa-miR-215-5p, hsa-miR-6742-5p, hsa-miR-33a-5p, hsa-miR-1234-3p, hsa-miR-6806-5p, hsa-miR-6717-5p, hsa-miR-378a-3p, hsa-miR-4302, hsa-miR-6881-3p, hsa-miR-6806-3p, hsa-miR-6744-3p, hsa-miR-16-5p, hsa-miR-548an, hsa-miR-519d-3p, hsa-miR-3674, hsa-miR-5698,
hsa-miR-4769-5p, hsa-miR-4471, hsa-miR-520h, hsa-miR-130a-3p, hsa-miR-6875-3p, hsa-miR-4716-3p, hsa-miR-6791-3p, hsa-miR-429, hsa-miR-7111-3p, hsa-miR-138-5p, hsa-miR-6077, hsa-miR-4699-5p, hsa-miR-4793-5p, hsa-miR-6851-5p, hsa-miR-1471, hsa-miR-519b-3p, hsa-miR-92b-3p, hsa-miR-6836-3p, hsa-miR-3126-5p, hsa-miR-6807-5p, hsa-miR-23b-5p, hsa-miR-6822-5p, hsa-miR-5683, hsa-miR-6883-5p, hsa-miR-4701-3p,
hsa-miR-27b-3p, hsa-miR-6829-3p, hsa-miR-30d-5p, hsa-miR-367-3p, hsa-miR-4653-5p, hsa-miR-6778-5p, hsa-miR-891b, hsa-miR-1262, hsa-miR-23a-5p, hsa-miR-4764-5p, hsa-miR-3614-5p, hsa-miR-6516-5p, hsa-miR-1-3p, hsa-miR-222-5p, hsa-miR-6730-3p, hsa-miR-6852-3p, hsa-miR-4430, hsa-miR-4504, hsa-miR-3684, hsa-miR-509-3p, hsa-miR-6838-5p, hsa-miR-3689a-3p, hsa-miR-489-3p, hsa-miR-1303, hsa-miR-378a-5p,
hsa-miR-32-5p, hsa-miR-21-5p, hsa-miR-4779, hsa-miR-4659a-5p, hsa-miR-6799-5p, hsa-miR-3179, hsa-miR-34c-5p, hsa-miR-500a-3p, hsa-miR-376c-3p, hsa-miR-520a-3p, hsa-miR-6780b-5p, hsa-miR-222-3p, hsa-miR-1909-3p, hsa-miR-3180-5p, hsa-miR-4761-3p, hsa-miR-6757-5p, hsa-miR-4436b-3p, hsa-miR-4271, hsa-miR-6788-5p, hsa-miR-6746-5p, hsa-miR-1252-5p, hsa-miR-4537, hsa-miR-629-5p, hsa-miR-6779-5p, hsa-miR-132-3p,
hsa-miR-6514-3p, hsa-miR-4753-3p, hsa-miR-3689d, hsa-miR-4310, hsa-miR-497-5p, hsa-miR-181a-5p, hsa-miR-199a-5p, hsa-miR-6841-3p, hsa-miR-6764-5p, hsa-miR-10a-5p, hsa-miR-4462, hsa-miR-548d-5p, hsa-miR-29b-3p, hsa-miR-296-3p, hsa-miR-206, hsa-miR-6811-5p, hsa-miR-214-5p, hsa-miR-936, hsa-miR-127-5p, hsa-miR-1288-5p, hsa-miR-4450, hsa-miR-195-5p, hsa-miR-4710, hsa-miR-30e-5p, hsa-miR-25-3p,
hsa-miR-2909, hsa-miR-1343-3p, hsa-miR-6731-5p, hsa-miR-1827, hsa-miR-99b-5p, hsa-miR-6776-5p, hsa-miR-7106-5p, hsa-miR-9-3p, hsa-miR-301a-5p, hsa-miR-5692a, hsa-miR-1265, hsa-miR-4736, hsa-miR-6771-5p, hsa-miR-1910-5p, hsa-miR-615-3p, hsa-miR-6817-3p, hsa-miR-4418, hsa-miR-148a-3p, hsa-miR-6823-3p, hsa-miR-5581-5p, hsa-miR-608, hsa-miR-6756-5p, hsa-miR-6825-5p, hsa-miR-4648, hsa-miR-603,
hsa-miR-302b-3p, hsa-miR-3925-3p, hsa-miR-22-3p, hsa-miR-7849-3p, hsa-miR-6837-3p, hsa-miR-125a-3p, hsa-miR-6852-5p, hsa-miR-1233-3p, hsa-miR-24-1-5p, hsa-miR-550a-5p, hsa-miR-625-5p, hsa-miR-1264, hsa-miR-6735-5p, hsa-miR-4518, hsa-miR-133a-3p, hsa-miR-5680, hsa-miR-216b-3p, hsa-miR-103a-3p, hsa-miR-130b-5p, hsa-miR-6878-5p, hsa-miR-197-3p, hsa-miR-1253, hsa-miR-7111-5p, hsa-miR-3671, hsa-miR-1249-3p,
hsa-miR-548t-5p, hsa-miR-4680-5p, hsa-miR-202-3p, hsa-miR-640, hsa-miR-582-5p, hsa-miR-425-3p, hsa-miR-30d-3p, hsa-miR-134-3p, hsa-miR-6768-5p, hsa-miR-495-5p, hsa-miR-6891-5p, hsa-miR-3151-5p, hsa-miR-374b-5p, hsa-miR-324-3p, hsa-miR-6840-3p, hsa-miR-3664-3p, hsa-miR-8485, hsa-miR-1273c, hsa-miR-4447, hsa-miR-383-5p, hsa-miR-15b-5p, hsa-miR-661, hsa-let-7e-5p, hsa-miR-298, hsa-miR-520f-3p,
hsa-miR-484, hsa-miR-1343-5p, hsa-miR-6499-3p, hsa-miR-5195-5p, hsa-miR-34b-5p, hsa-miR-6742-3p, hsa-miR-149-5p, hsa-miR-4757-5p, hsa-miR-152-3p, hsa-miR-335-5p, hsa-miR-764, hsa-miR-6766-5p, hsa-miR-4776-3p, hsa-miR-6758-5p, hsa-miR-203b-3p, hsa-miR-3192-5p, hsa-miR-29b-2-5p, hsa-miR-3928-5p, hsa-miR-4299, hsa-miR-6780a-3p, hsa-miR-548av-3p, hsa-miR-5010-5p, hsa-miR-3681-3p, hsa-let-7i-5p, hsa-miR-205-3p,
hsa-miR-550a-3-5p, hsa-miR-6812-5p, hsa-miR-519e-5p, hsa-miR-4501, hsa-miR-6089, hsa-let-7g-5p, hsa-miR-4514, hsa-miR-6510-5p, hsa-miR-23a-3p, hsa-miR-30a-5p, hsa-miR-100-5p, hsa-miR-26b-5p, hsa-miR-124-3p, hsa-miR-539-5p, hsa-miR-1972, hsa-miR-6807-3p, hsa-miR-27a-3p, hsa-miR-6748-5p, hsa-miR-372-3p, hsa-miR-4797-3p, hsa-miR-137-3p, hsa-miR-5590-5p, hsa-miR-4738-3p, hsa-miR-34a-5p, hsa-miR-5100,
hsa-miR-520g-3p, hsa-miR-3619-5p, hsa-miR-4526, hsa-miR-155-5p, hsa-miR-4664-5p, hsa-miR-199a-3p, hsa-miR-4703-3p, hsa-miR-125b-5p, hsa-miR-30b-3p, hsa-miR-6749-3p, hsa-miR-6737-5p, hsa-miR-302e, hsa-miR-3183, hsa-miR-509-5p, hsa-miR-6778-3p, hsa-miR-124-5p, hsa-miR-7843-5p, hsa-miR-514b-3p, hsa-miR-217-5p, hsa-miR-4700-5p, hsa-miR-1976, hsa-miR-651-3p, hsa-miR-18a-3p, hsa-miR-363-3p, hsa-miR-216a-3p,
hsa-miR-6780a-5p, hsa-miR-6736-5p, hsa-miR-5006-5p, hsa-miR-601, hsa-miR-1306-5p, hsa-miR-4650-3p, hsa-miR-93-5p, hsa-miR-3909, hsa-miR-4723-3p, hsa-miR-607, hsa-miR-8066, hsa-miR-575, hsa-miR-299-5p, hsa-miR-6796-5p, hsa-miR-6821-3p, hsa-miR-8065, hsa-miR-4264, hsa-miR-3683, hsa-miR-4253, hsa-miR-196b-5p, hsa-miR-30c-2-3p, hsa-let-7d-5p, hsa-miR-7161-3p, hsa-miR-5186, hsa-miR-491-5p,
hsa-miR-548n, hsa-miR-6081, hsa-miR-6747-5p, hsa-miR-141-3p, hsa-miR-4692, hsa-miR-3934-5p, hsa-miR-4654, hsa-miR-6862-5p, hsa-miR-19a-3p, hsa-miR-5787, hsa-miR-125a-5p, hsa-miR-101-3p, hsa-miR-3176, hsa-miR-3652, hsa-miR-6752-3p, hsa-miR-449a, hsa-miR-544a, hsa-miR-30e-3p, hsa-miR-5195-3p, hsa-miR-412-3p, hsa-miR-3919, hsa-miR-6842-3p, hsa-miR-20a-5p, hsa-miR-520c-3p, hsa-miR-214-3p,
hsa-miR-449c-5p, hsa-miR-8089, hsa-miR-98-5p, hsa-miR-8053, hsa-miR-3929, hsa-miR-3202, hsa-miR-505-5p, hsa-miR-4420, hsa-miR-3660, hsa-miR-504-5p, hsa-miR-3689c, hsa-miR-92a-3p, hsa-miR-4533, hsa-miR-4672, hsa-miR-1271-3p, hsa-miR-4651, hsa-miR-221-3p, hsa-miR-181b-3p, hsa-miR-1249-5p, hsa-miR-146a-3p, hsa-miR-3615, hsa-miR-498-5p, hsa-miR-514a-3p, hsa-miR-3922-3p, hsa-miR-3620-3p,
hsa-miR-1185-5p, hsa-miR-4297, hsa-miR-4667-5p, hsa-miR-6879-5p, hsa-miR-761, hsa-miR-519a-3p, hsa-miR-509-3-5p, hsa-miR-488-5p, hsa-miR-3689b-3p, hsa-miR-218-5p, hsa-miR-4476, hsa-miR-499b-5p, hsa-miR-6856-5p, hsa-miR-3611, hsa-miR-1229-3p, hsa-miR-520d-3p, hsa-miR-2355-3p, hsa-miR-4662b, hsa-miR-30c-1-3p, hsa-miR-1266-5p, hsa-miR-129-5p, hsa-miR-2682-5p, hsa-miR-6843-3p, hsa-miR-3158-5p, hsa-miR-6857-5p,
hsa-miR-216a-5p, hsa-miR-4665-5p, hsa-miR-520b-3p, hsa-miR-4452, hsa-miR-5196-5p, hsa-miR-4659b-5p, hsa-miR-520e-3p, hsa-miR-1305
